# Diffuse Large B-Cell Lymphoma Germinal Center B-Cell Type

Organism: Homo sapiens
Source: DisGeNET, all sources
Class: Neoplastic Process

Score below 0.1, mostly text-mined (18):
- BCL2 (BCL2 apoptosis regulator)
- EZH2 (enhancer of zeste 2 polycomb repressive complex 2 subunit)
- BCL6 (BCL6 transcription repressor)
- CD79B (CD79b molecule)
- EPHB2 (EPH receptor B2)
- GBA1 (glucosylceramidase beta 1)
- MCM7 (minichromosome maintenance complex component 7)
- MME (membrane metalloendopeptidase)
- MYC (MYC proto-oncogene, bHLH transcription factor)
- MYD88 (MYD88 innate immune signal transduction adaptor)
- NPR2 (natriuretic peptide receptor 2)
- MAPK1 (mitogen-activated protein kinase 1)
- PTEN (phosphatase and tensin homolog)
- CXCR4 (C-X-C motif chemokine receptor 4)
- ABCB6 (ATP binding cassette subfamily B member 6 (LAN blood group))
- MAD2L2 (mitotic arrest deficient 2 like 2)
- CARD11 (caspase recruitment domain family member 11)
- MEF2B (myocyte enhancer factor 2B)

UMLS: C1333295
